PRKX (Homo sapiens): relations recorded in curated interaction databases

PRKX interacts with AIP (IntAct/BioGRID) [PMID 32707033]; ALB (BioGRID) [PMID 33961781]; ALOX12B (BioGRID) [PMID 33961781]; APOD (BioGRID) [PMID 33961781]; AZGP1 (BioGRID) [PMID 33961781]; C3 (BioGRID) [PMID 33961781]; CAD (IntAct/BioGRID) [PMID 32707033]; CASP14 (BioGRID) [PMID 33961781]; CDC37 (IntAct/BioGRID) [PMID 32707033]; CTSG (BioGRID) [PMID 33961781]; DMBT1 (BioGRID) [PMID 33961781]; FKBP5 (IntAct/BioGRID) [PMID 32707033, 33961781]; FLII (IntAct/BioGRID) [PMID 32707033]; GPKOW (IntAct) [PMID 16491121]; H2AZ1 (IntAct/BioGRID) [PMID 32707033]; HAL (BioGRID) [PMID 33961781]; HNRNPL (BioGRID) [PMID 28611215]; HSP90AA1 (IntAct/BioGRID) [PMID 22939624, 32707033]; HSP90AB1 (IntAct/BioGRID) [PMID 22939624, 32707033]; HSP90AB4P (IntAct/BioGRID) [PMID 32707033, 33961781]; IGLC2 (BioGRID) [PMID 33961781]; IGLL5 (BioGRID) [PMID 33961781]; JCHAIN (BioGRID) [PMID 33961781]; KPRP (BioGRID) [PMID 33961781]; LCN1 (BioGRID) [PMID 33961781].
PRKX interacts with LCP1 (BioGRID) [PMID 33961781]; LTF (BioGRID) [PMID 33961781]; LYZ (BioGRID) [PMID 33961781]; MPO (BioGRID) [PMID 33961781]; NEDD4 (BioGRID) [PMID 19953087]; NEDD4L (BioGRID) [PMID 19953087]; PIGR (BioGRID) [PMID 33961781]; PKIA (HPRD) [PMID 10026146]; PPIA (BioGRID) [PMID 33961781]; PPIB (BioGRID) [PMID 33961781]; PRH1 (IntAct) [PMID 32707033]; PRH2 (IntAct) [PMID 32707033]; PRKAR1A (IntAct/BioGRID/HPRD) [PMID 10026146, 16491121]; PRKAR2A (HPRD) [PMID 10026146]; PRKAR2B (IntAct/BioGRID) [PMID 26186194, 28514442, 33961781]; PSMD10 (BioGRID) [PMID 33961781]; RAD54L2 (BioGRID) [PMID 33961781]; SCGB2A1 (BioGRID) [PMID 33961781]; SERPINA1 (BioGRID) [PMID 33961781]; SMAD6 (IntAct) [PMID 16491121]; TF (BioGRID) [PMID 33961781]; TUBB8 (BioGRID) [PMID 33961781]; VIM (BioGRID) [PMID 33961781]; XPO1 (BioGRID) [PMID 26673895].